Set: regulation of lymphocyte migration
Species: Homo sapiens
Database: Harmonizome dataset GO Biological Process Annotations 2015
Description: Any process that modulates the frequency, rate or extent of lymphocyte migration. (Gene Ontology, GO_2000401)
Link: http://amigo.geneontology.org/amigo/term/GO:2000401
Set type: biological process

Genes (31):
- WNT5A (Wnt family member 5A)
- CCR2 (C-C motif chemokine receptor 2)
- TNFRSF14 (TNF receptor superfamily member 14)
- CXCL13 (C-X-C motif chemokine ligand 13)
- AIF1 (allograft inflammatory factor 1)
- CXCL10 (C-X-C motif chemokine ligand 10)
- CCL2 (C-C motif chemokine ligand 2)
- CXCL12 (C-X-C motif chemokine ligand 12)
- CCL20 (C-C motif chemokine ligand 20)
- CCL5 (C-C motif chemokine ligand 5)
- ADAM10 (ADAM metallopeptidase domain 10)
- PADI2 (peptidyl arginine deiminase 2)
- ADAM8 (ADAM metallopeptidase domain 8)
- RIPK3 (receptor interacting serine/threonine kinase 3)
- PYCARD (PYD and CARD domain containing)
- WASL (WASP like actin nucleation promoting factor)
- FADD (Fas associated via death domain)
- CCL3 (C-C motif chemokine ligand 3)
- MSN (moesin)
- CCL21 (C-C motif chemokine ligand 21)
- S100A7 (S100 calcium binding protein A7)
- PTK2B (protein tyrosine kinase 2 beta)
- XCL1 (X-C motif chemokine ligand 1)
- ADAM17 (ADAM metallopeptidase domain 17)
- TMEM102 (transmembrane protein 102)
- ECM1 (extracellular matrix protein 1)
- GCSAM (germinal center associated signaling and motility)
- TNFSF14 (TNF superfamily member 14)
- STK10 (serine/threonine kinase 10)
- CCL7 (C-C motif chemokine ligand 7)
- APOD (apolipoprotein D)
